ribose phosphate biosynthetic process
Aspergillus nidulans FGSC A4, Gene Ontology annotations

The chemical reactions and pathways resulting in the formation of ribose phosphate, any phosphorylated ribose sugar.

Identifier: GO:0046390
Synonyms: ribose phosphate anabolism; ribose phosphate biosynthesis; ribose phosphate formation; ribose phosphate synthesis
Parent terms: is a ribose phosphate metabolic process; is a organophosphate biosynthetic process; is a carbohydrate derivative biosynthetic process
Child terms with annotated genes: 5-phosphoribose 1-diphosphate biosynthetic process (3); ribonucleotide biosynthetic process (51)
Aspect: biological process
Evidence codes: IBA biological aspect of ancestor; IEA electronic annotation

Genes annotated directly (1):
- ANIA_08720 (histidine phosphatase family protein): involved in, IBA; IEA

Further genes annotated to more specific terms (54):
ANIA_05909, ANIA_00919, ANIA_10047, ANIA_01965, ANIA_10131, pyrABCN, ANIA_06711, atp8, ANIA_00259, ANIA_11444, fmn1, ANIA_05884, ANIA_00490, cyaA, ANIA_02315, adk1, ANIA_11565, ANIA_00252, gua1, ANIA_00943, ANIA_08121, pyrG, ANIA_04927, ANIA_11543, swoH,
ANID_20004, ANIA_11499, ANIA_09083, ANIA_04739, ANIA_10188, ANID_20017, ANIA_00495, ANIA_11303, ANID_20010, ANIA_04464, atp4, adB, ANIA_03626, atp9, ANIA_10837, ANIA_07502, ANIA_10032, ANIA_10753, ANIA_03169, ura6, ANIA_01523, ANIA_06287, ade1, ANIA_10626, ANIA_06631,
ANIA_08872, ade13, ANIA_06993, ANIA_02272
